Organism: Homo sapiens
Source: Enrichr library Rummagene signatures
Set type: gene sets mined from supplementary tables of open-access papers
Resource: https://rummagene.com/

Labelled up (1522):
A4GALT, ABCA12, ABCA8, ABCB6, ABCC12, ABCC3, ABCC8, ABCC9, ABCD1, ABHD4, ABLIM3, ACAD9, ACADS, ACAN, ACCS, ACKR5, ACRBP, ACSM2A, ACSM2B, ACTA1, ACTC1, ACTG2, ACTN2, ACTR3B, ACVR1C,
ACY1, ACYP1, ADAMTS12, ADAMTS13, ADAMTS16, ADAMTS18, ADAMTS6, ADAMTS9, ADAMTSL3, ADCY10, ADCYAP1R1, ADGB, ADGRF3, ADGRG7, ADGRL3, ADPRHL1, ADRB3, AFAP1, AFAP1L2, AFDN, AGBL1, AGBL4, AGPAT1, AGPAT4, AHNAK2,
AHRR, AK5, AKAP8L, AKR1C1, AKR1C2, AKR1C3, AKR1C4, AKT3, ALDH1A3, ALDH1L2, ALDH5A1, ALOX12, AMBN, AMH, AMOTL2, ANGPTL3, ANK2, ANKDD1B, ANKEF1, ANKRD17, ANKRD2, ANKRD31, ANKRD6, ANKS4B, ANO1,
ANO6, ANXA13, AP2A2, AP3B1, APBA1, APCDD1, APOB, APOE, APOO, AQP1, AQP2, AQP7, AQP7B, AQP7P3, AR, ARHGAP29, ARHGEF11, ARHGEF37, ARHGEF4, ARID4A, ARMC12, ARMC3, ARMC9, ARTN, ASAH2,
ASAP3, ASB15, ASIC1, ASPG, ASXL1, ASXL3, ASZ1, ATF3, ATF4, ATG4D, ATG9B, ATOX1, ATP10B, ATP13A5, ATP1A2, ATP2A1, ATP8B2, ATP9A, ATRIP, ATXN7L1, AXL, B3GNT2, B3GNT9, B4GALNT1, B4GALNT3,
BAG3, BAZ1B, BCL6B, BEGAIN, BEND4, BEST3, BHLHE41, BIN1, BMF, BMP4, BMP5, BMPER, BOLA2, BOLA2B, BRICD5, BRSK1, BRSK2, BTBD1, BTNL9, C1QTNF3, CA12, CA3, CACNA1A, CACNA1C, CACNA1D,
CACNA1G, CACNA1H, CADM2, CALHM4, CAMK1G, CAMK2D, CAPN13, CAPN8, CARMIL3, CASR, CBLL1, CBLL2, CBX4, CBX7, CCDC181, CCDC185, CCDC187, CCDC190, CCDC33, CCDC62, CCDC83, CCDC88C, CCHCR1, CCK, CCN6,
CCNQ, CCNY, CD151, CD226, CD28, CD3E, CD40LG, CD5, CD6, CD8A, CDC34, CDC42EP2, CDH1, CDH11, CDH18, CDH7, CDH8, CDHR1, CDKL5, CDKN1C, CDKN2A, CDKN2B, CDKN2D, CDYL2, CEACAM1,
CEACAM5, CEACAM6, CEACAM7, CECR2, CELF4, CELSR1, CELSR2, CEMIP2, CENPW, CEP131, CEP95, CEPT1, CETN3, CFAP100, CFAP20DC, CFAP46, CFAP65, CFAP74, CFL1, CHCHD10, CHL1, CHRDL1, CHRNA2, CHRND, CHST2,
CHST9, CISH, CKMT1A, CKMT1B, CLCN3, CLCN7, CLDN11, CLEC14A, CLEC2L, CLIP2, CLTB, CLVS2, CMKLR2, CNR1, CNTFR, CNTN1, CNTN2, CNTN5, CNTNAP1, CNTNAP5, COL11A1, COL11A2, COL16A1, COL19A1, COL27A1,
COL28A1, COL2A1, COL3A1, COL4A6, COL5A3, COL6A1, COL6A3, COL6A5, COL7A1, COL8A1, COL9A1, COPZ2, CORIN, CORO2B, CPEB3, CPLX2, CPNE5, CPNE6, CPOX, CRABP2, CRADD, CRAT, CRIP3, CRISP1, CRP,
CRTAP, CRTC3, CSF1, CSMD1, CSMD2, CSMD3, CSPP1, CSTL1, CTC1, CTNNA3, CTNNAL1, CTNS, CTSL, CTSV, CUL9, CUX2, CXADR, CXCL1, CXCL2, CXCL3, CXCL5, CXCL6, CXXC4, CYB5R2, CYLC2,
CYP19A1, CYS1, CYSRT1, DACT3, DAP, DAW1, DCLK1, DCST1, DCT, DDN, DEF8, DENND5A, DGKG, DGKI, DGKQ, DHRS2, DIPK2B, DISP3, DKKL1, DLX1, DLX2, DMTN, DNAAF8, DNAH2, DNAH3,
DNAH6, DNAH9, DNAI3, DNAJB2, DNAJC5B, DNAJC5G, DNM2, DOCK3, DONSON, DPCD, DPYS, DRC10, DRC11L, DRC7, DRP2, DTX1, DUOX1, DUOX2, DUS1L, DUSP22, DUSP8, DYNC2I2, DYNLL1, DYRK1B, E2F4,
EBF2, EBPL, ECHDC3, ECM1, EDAR, EEIG1, EFCAB3, EFHB, EFL1, EGF, EGFLAM, EGFR, ELAPOR1, ELFN2, ELMOD3, ELOVL6, EMC9, ENDOD1, ENGASE, ENKUR, ENO2, ENPEP, ENTPD3, EPB41L1, EPB41L4A,
EPB42, EPHA1, EPHA5, EPN3, EPS8L1, ERBB2, ERBB4, ERF, ERFE, ERGIC1, ERICH6B, ERMAP, ESPN, ESRRG, ETNPPL, ETV1, ETV5, EVA1A, EVC2, EVL, EXOSC7, F7, FAM110C, FAM135B, FAM13C,
FAM149B1, FAM180A, FAM186A, FAM227B, FAM229A, FAM78B, FANCE, FAP, FARP1, FASTKD1, FAT3, FAT4, FAXC, FAXDC2, FBXL17, FBXW12, FBXW9, FCHSD1, FCMR, FCRL1, FCRL2, FCRLA, FER1L5, FER1L6, FGF13,
FGF23, FGFR1, FHL1, FITM1, FLT1, FMO1, FOLH1, FOLH1B, FOXI2, FOXJ2, FOXO6, FOXP2, FRG2, FRG2B, FRG2C, FRMPD2, FRMPD2B, FRMPD3, FSCN1, FSD1, FSIP2, FSTL1, FTCD, FUT9, FXYD3,
GABBR2, GABRB3, GABRD, GABRE, GABRG1, GABRG3, GABRR3, GAD1, GADD45B, GADD45G, GADL1, GALNT12, GALNT5, GALR1, GAS2L1, GASK1A, GBGT1, GCG, GDPD3, GEM, GFRA1, GGA2, GGT6, GJA4, GJD2,
GLB1L3, GLDC, GLI2, GLI3, GLYCTK, GMPR, GNA12, GNAO1, GNAZ, GNG11, GOLGA7B, GP1BA, GP6, GPAT2, GPNMB, GPR152, GPR26, GPR55, GPRC5B, GPX6, GRAP2, GREM1, GRIA3, GRIA4, GRID2,
GRIK3, GRIK5, GRIN2B, GRIN3A, GRM4, GRM5, GRTP1, GSDME, GSG1, GSTM3, GTF2H5, GTPBP6, GUCA2B, GUCY1A2, GUSB, GYPA, GYPB, GYPE, GZMK, H1-2, H2AC4, H2AC8, H2BC10, H2BC11, H2BC13,
H2BC21, H2BC26, H2BC4, H2BC5, H2BC6, H2BC7, H2BC8, H3C13, H3C14, H3C15, H4C1, H4C11, H4C12, H4C13, H4C14, H4C15, H4C16, H4C2, H4C3, H4C4, H4C5, H4C6, H4C8, H4C9, HACE1,
HAGH, HAPLN1, HBA1, HBA2, HBB, HBD, HBE1, HBG1, HBG2, HBQ1, HBZ, HCN1, HDHD5, HECW1, HEG1, HEMK1, HEPHL1, HES2, HGD, HHIPL1, HHIPL2, HIKESHI, HIVEP2, HKDC1, HMBS,
HMCN1, HMCN2, HNRNPD, HOXA2, HOXB9, HOXD10, HPD, HPN, HPX, HRG, HS3ST1, HSD17B8, HSD3B1, HSD3B2, HTATIP2, HUNK, HYCC1, HYDIN, ICAM5, IER3, IFI27, IFI27L1, IFI27L2, IFITM10, IGDCC3,
IGDCC4, IGF2BP3, IGFN1, IGLON5, IGSF5, IHO1, IL17RB, IL20RA, IL34, IL36R, IL4R, ILDR2, ILRUN, IMPG1, INAFM2, INKA2, INO80C, INPP4A, INSM1, IRX4, IRX6, ISCA1, ITGA11, ITGA2B, ITGA8,
ITGBL1, ITIH2, ITPKA, ITPRIP, JADE1, JAM3, JMJD8, KATNAL1, KBTBD8, KCMF1, KCNA3, KCNB1, KCND1, KCND2, KCNE5, KCNH2, KCNH7, KCNJ1, KCNJ16, KCNJ3, KCNJ9, KCNK10, KCNQ5, KCP, KCTD9,
KGD4, KIAA0753, KIAA1217, KIAA1549L, KIF9, KIR2DL1, KIR2DL2, KIR2DL3, KIR2DL4, KIR2DL5A, KIR2DL5B, KIR2DP1, KIR2DS1, KIR2DS2, KIR2DS3, KIR2DS4, KIR2DS5, KIR3DL1, KIR3DL2, KIR3DL3, KIR3DP1, KIR3DS1, KIRREL1, KLF11, KLF12,
KLF2, KLHDC8A, KLHDC8B, KLHL11, KLHL25, KLHL32, KLK1, KLK13, KLRC1, KLRC4, KMT2B, KMT2D, KREMEN2, KRT2, KRT78, KSR1, L3MBTL4, LAMA1, LAMA3, LAMA4, LAMB2, LAMB3, LAMC3, LAMP5, LARGE2,
LARP1, LARP1B, LDLRAD2, LDLRAD4, LEF1, LEFTY2, LENG8, LETMD1, LFNG, LHFPL6, LHX1, LHX4, LIN7B, LINGO2, LIPA, LMBR1L, LMCD1, LMO3, LMOD1, LPAR1, LPAR5, LRBA, LRCH4, LRGUK, LRIG3,
LRIT3, LRP1B, LRP4, LRRC36, LRRC46, LRRC74B, LRRN3, LRTM3, LSM14B, LSM5, LTV1, LY6D, LYL1, MACC1, MACROD2, MAGI2, MALSU1, MAN1A1, MAP1A, MAP3K14, MAPK12, MAPK8IP2, MAPK9, MASP1, MBD2,
MBD6, MBNL3, MCC, MCOLN3, MDC1, MDFI, ME1, MECOM, MED15, MEGF10, MEPCE, METTL4, MFSD6, MGAT3, MGAT4B, MGAT4C, MGP, MIB2, MICALL2, MIGA2, MIS12, MIS18BP1, MISFA, MISP, MISP3,
MLH1, MLPH, MLXIPL, MMAA, MMP11, MMP16, MMP28, MMRN1, MN1, MNMIP1, MOBP, MORC1, MORC4, MPIG6B, MPL, MPP4, MPPED2, MRPL27, MRPL55, MSANTD2, MSH6, MSL3, MSR1, MSTN, MT1X,
MT2A, MTHFR, MTMR11, MTMR7, MUC1, MUC16, MUC17, MUC19, MUC3A, MUC3B, MUC5B, MUC6, MYBPC2, MYH1, MYLIP, MYO10, MYO16, MYO18B, MYO3B, MYOM3, MYPN, MZT2A, MZT2B, NAA11, NACAD,
NANOS1, NAP1L5, NASP, NCAM2, NCKAP1, NCKAP5, NCKAP5L, NCKIPSD, NCS1, NDOR1, NDUFA1, NDUFAF3, NDUFAF8, NDUFB3, NDUFB6, NDUFS5, NECTIN3, NEFH, NENF, NEURL4, NEUROD2, NFASC, NFIB, NFIX, NFKBIE,
NFU1, NKAIN2, NKD1, NKX2-5, NLGN2, NLRP1, NLRP14, NMNAT2, NOP53, NOTCH4, NOVA1, NOX3, NOX4, NPAS3, NPC1L1, NPRL3, NPTN, NPTX1, NPY1R, NPY2R, NPY5R, NR4A3, NRCAM, NRGN, NRK,
NRL, NRP2, NRXN1, NRXN3, NSMCE3, NT5C, NTHL1, NTM, NTRK2, NTRK3, NUDT6, NUP210L, ODC1, OGT, ONECUT2, OPA1, OPALIN, OPRM1, OR10H1, OR10H2, OR10H5, OR10J1, OR11G2, OR1I1, OR2A4,
OR2A7, OR2AG1, OR2AG2, OR2B6, OR2L2, OR2L3, OR2L5, OR2L8, OR2M2, OR2M3, OR2M5, OR2M7, OR2T6, OR4D1, OR4D2, OR4F15, OR4K2, OR4N5, OR51C1, OR51I2, OR52E4, OR52N5, OR56B1, OR5A2, OR6B1,
OR6F1, OR7A2P, OR8D1, OR8J2, OR8J3, OSBP2, OTOA, OTOGL, OTUB2, P2RY12, P3H2, PABPN1, PABPN1L, PAH, PAMR1, PANK1, PAPPA, PARVA, PASK, PATE4, PAX1, PAX4, PAX5, PAX9, PCDH1,
PCDH15, PCDH7, PCDHA10, PCDHA4, PCDHB14, PCDHB16, PCDHGA11, PCDHGB8P, PCED1B, PCK2, PCLO, PCNX3, PCSK2, PCSK5, PCYT1B, PDLIM3, PDPN, PEAR1, PEG3, PER1, PERM1, PFDN6, PFKM, PGA3, PGA4,
PGA5, PGR, PGRMC2, PHACTR3, PHETA1, PHEX, PHF13, PHF2, PHGR1, PHOX2B, PHYHD1, PIGO, PIGR, PIH1D2, PIK3IP1, PIP5K1B, PIP5K1C, PIWIL2, PKD1L2, PKHD1, PKHD1L1, PKP3, PLA2G7, PLCG1, PLCH2,
PLCL1, PLEKHA8, PLEKHA8P1, PLEKHG1, PLEKHG6, PLEKHH1, PLEKHH2, PLEKHM1, PLIN1, PLIN4, PLOD2, PLP1, PLXDC1, PLXNA4, PNMA2, PNP, PODXL, POLR2I, POPDC1, POU5F1, POU5F1B, PPAN, PPAN-P2RY11, PPEF1, PPIF,
PPM1N, PPP1R13B, PPP1R14B, PPP1R1C, PPP1R37, PPP1R3G, PPP2R2C, PPP6R1, PRCD, PRDM16, PRDM6, PRDX6, PRELID3A, PRKAR1B, PRKG1, PROB1, PROM2, PROS1, PROSER2, PRPF19, PRPF39, PRR5, PRRT1, PRSS1, PRSS2,
PRSS3, PRSS3P2, PRSS53, PRSS8, PRTG, PRUNE1, PSD3, PSG1, PSG3, PSG4, PSG6, PSG7, PSG8, PSG9, PSME4, PTCH2, PTCHD1, PTCRA, PTHLH, PTPN18, PTPN21, PTPN3, PTPRF, PTPRM, PTPRT,
PVALB, PXT1, PXYLP1, PYGM, RAB11A, RAB30, RAB43, RAB6B, RABGAP1L, RAD21L1, RALBP1, RALGPS1, RALYL, RANBP9, RAPGEF1, RAPGEF5, RASD2, RASGEF1A, RASGRF2, RASGRP1, RASSF8, RBM10, RBM11, RBMX2, RBP3,
RBPJL, RCAN1, RCAN2, RD3, RECQL4, REEP1, REG3A, REG3G, RELCH, RELL1, RELN, RELT, RERG, RET, REV1, REXO1, RFESD, RFTN1, RGS10, RGS11, RGS17, RGS18, RGS6, RGS7, RGS8,
RHAG, RHBG, RHCG, RHOJ, RIC3, RILP, RIMKLA, RIMS2, RING1, RIPOR3, RNASE1, RNF103, RNF152, RNF214, RNF222, RNF225, RNF26, RNF31, ROBO1, ROBO2, ROBO4, ROMO1, ROR2, RORA, RP1,
RPA1, RPE65, RPL18, RPL22L1, RPL37A, RPL37AP8, RPP25, RPS10, RPS16, RPS21, RPTN, RUNX1T1, RUSC1, RYR2, SACK1A, SACK1G, SALL2, SAMD1, SAMD4A, SAP18, SASH1, SBK3, SCAP, SCART1, SCFD2,
SCGN, SCIN, SCN3B, SCN4A, SCN5A, SCNN1A, SDR16C5, SDR9C7, SEC14L5, SELP, SEM1, SEMA5B, SEMA6A, SEMA6D, SERPINB11, SERPINB13, SERPINE1, SERPINE2, SETD1A, SEZ6L, SFN, SGCD, SGSM3, SHANK1, SHANK2,
SHANK3, SHLD1, SIAH3, SIGLEC1, SIGLEC24P, SIGLECL1, SIM1, SIM2, SIPA1L1, SIPA1L3, SKI, SLA2, SLAMF1, SLC12A1, SLC13A5, SLC14A2, SLC17A3, SLC17A4, SLC18A2, SLC18B1, SLC19A3, SLC1A1, SLC1A2, SLC22A5, SLC22A6,
SLC22A7, SLC22A8, SLC24A2, SLC24A5, SLC25A48, SLC26A3, SLC2A1, SLC30A8, SLC34A1, SLC35D2, SLC36A2, SLC38A4, SLC39A4, SLC4A11, SLC5A2, SLC6A15, SLC6A2, SLC6A4, SLC6A7, SLC8A3, SLC9A1, SLC9A4, SLCO1A2, SLCO1C1, SLCO2A1,
SLFN14, SLIT3, SMAD6, SMARCD1, SMC1B, SMCO1, SMIM35, SMOX, SMTN, SNAPC4, SNX22, SOBP, SORCS1, SOWAHA, SOX5, SP7, SPACA6, SPARC, SPATA1, SPATA45, SPEG, SPHK1, SPINK4, SPIRE2, SPRY4,
SPSB1, SPTA1, SPTB, SPTBN4, SPTSSB, SPX, SRCIN1, SREBF1, SREK1, SRPX2, SSX1, SSX2, SSX2B, SSX3, SSX4, SSX4B, SSX5, SSX6P, SSX7, SSX8P, SSX9P, ST18, ST6GAL1, ST6GAL2, ST7,
ST8SIA2, ST8SIA3, STAB2, STAC2, STAG3, STAT5B, STK40, STMN4, STMP1, STRIP2, STXBP1, STXBP4, SULF2, SULT4A1, SUSD4, SUSD5, SWI5, SYNC, SYNE3, SYNGAP1, SYT12, SYT13, SYT14, SYT5, SYT6,
SYT8, SYT9, TACC2, TAF10, TAF5L, TAFA5, TAL1, TAOK1, TAS2R19, TAS2R20, TAS2R30, TAS2R31, TAS2R33, TAS2R36, TAS2R43, TAS2R45, TAS2R46, TAS2R50, TAX1BP3, TBC1D16, TBX1, TBX18, TBX3, TBXT, TCF21,
TCF3, TDRP, TEKT5, TENM1, TENM3, TENM4, TESK1, TEX26, TFAP4, TG, TGFB1I1, TGFBI, TGM1, TGM2, TGM3, THAP11, THSD4, TIAM2, TIMELESS, TIMM10, TIMM8B, TLCD3A, TLCD5, TLN1, TM4SF5,
TM9SF3, TMC1, TMCO2, TMCO5A, TMEM100, TMEM107, TMEM132B, TMEM132C, TMEM132D, TMEM140, TMEM171, TMEM182, TMEM184B, TMEM200C, TMEM26, TMEM40, TMEM74B, TMEM79, TMEM82, TMPRSS4, TMPRSS6, TNFRSF21, TNN, TNNI1, TNNT2,
TNR, TNS1, TNXA, TNXB, TOP1, TP53BP2, TP63, TPD52L1, TRABD2B, TRAPPC2, TRAPPC3L, TRDN, TREML1, TRIB2, TRIM15, TRIM31, TRIM42, TRIM55, TRMT9B, TRPC4, TRPC6, TRPM3, TRPV4, TRPV6, TSHZ2,
TSHZ3, TSKS, TSPAN12, TSPAN33, TSPAN7, TSPO2, TSPYL5, TSR3, TST, TTC39A, TTLL7, TUBG2, TWIST1, TXNL4A, TYMP, TYMS, UBA2, UBAC1, UBE2QL1, UBE2T, UBE2U, UBP1, UGT3A1, UGT3A2, UNC45A,
UNC79, UNC80, UPB1, UQCC5, UQCRH, UQCRHL, UQCRQ, UROS, USH2A, USP12, USP31, USP53, USP54, VARS1, VASN, VAV2, VCAM1, VEGFC, VGLL3, VIL1, VOPP1, VPREB3, VSIG1, VSTM2A, VSX1,
VTN, VWA5B1, WDR27, WDR93, WFDC10A, WFDC10B, WHRN, WNK2, WNK4, WNT10A, WNT4, WNT7A, XDH, XK, XKR4, XPO7, YOD1, YPEL3, ZAN, ZAP70, ZBBX, ZBTB22, ZBTB39, ZCCHC14, ZDBF2,
ZDHHC22, ZFHX4, ZFP37, ZFPM2, ZFYVE28, ZMYND12, ZNF185, ZNF358, ZNF384, ZNF444, ZNF454, ZNF483, ZNF536, ZNF580, ZNF628, ZNF683, ZNF688, ZNF784, ZNF846, ZSCAN29, ZSCAN4, ZXDC

Gene list: PMC8431913-12967 2021 3041 MOESM2 ESM.xlsx-up-ID
Study: PMC8431913
